Organism: Homo sapiens
Source: Harmonizome dataset HMDB Metabolites of Enzymes
Set type: metabolite
Association: protein-metabolite associations by manual literature curation
Measurement: association by literature curation

Genes (80):
- ACAP1 (ArfGAP with coiled-coil, ankyrin repeat and PH domains 1)
- ASAP1 (ArfGAP with SH3 domain, ankyrin repeat and PH domain 1)
- ATP10A (ATPase phospholipid transporting 10A (putative))
- ATP10B (ATPase phospholipid transporting 10B (putative))
- ATP10D (ATPase phospholipid transporting 10D (putative))
- ATP11A (ATPase phospholipid transporting 11A)
- ATP11B (ATPase phospholipid transporting 11B (putative))
- ATP11C (ATPase phospholipid transporting 11C (ATP11C blood group))
- ATP8A1 (ATPase phospholipid transporting 8A1)
- ATP8A2 (ATPase phospholipid transporting 8A2)
- ATP8B1 (ATPase phospholipid transporting 8B1)
- ATP8B2 (ATPase phospholipid transporting 8B2)
- ATP8B3 (ATPase phospholipid transporting 8B3)
- ATP8B4 (ATPase phospholipid transporting 8B4 (putative))
- ATP9A (ATPase phospholipid transporting 9A)
- CAVIN2 (caveolae associated protein 2)
- INPP5D (inositol polyphosphate-5-phosphatase D)
- INPPL1 (inositol polyphosphate phosphatase like 1)
- PIGA (phosphatidylinositol glycan anchor biosynthesis class A)
- PIGB (phosphatidylinositol glycan anchor biosynthesis class B)
- PIGC (phosphatidylinositol glycan anchor biosynthesis class C)
- PIGF (phosphatidylinositol glycan anchor biosynthesis class F)
- PIGG (phosphatidylinositol glycan anchor biosynthesis class G (EMM blood group))
- PIGH (phosphatidylinositol glycan anchor biosynthesis class H)
- PIGL (phosphatidylinositol glycan anchor biosynthesis class L)
- PIGM (phosphatidylinositol glycan anchor biosynthesis class M)
- PIGN (phosphatidylinositol glycan anchor biosynthesis class N)
- PIGO (phosphatidylinositol glycan anchor biosynthesis class O)
- PIGQ (phosphatidylinositol glycan anchor biosynthesis class Q)
- PIGS (phosphatidylinositol glycan anchor biosynthesis class S)
- PIGT (phosphatidylinositol glycan anchor biosynthesis class T)
- PIGU (phosphatidylinositol glycan anchor biosynthesis class U)
- PIGV (phosphatidylinositol glycan anchor biosynthesis class V)
- PIGW (phosphatidylinositol glycan anchor biosynthesis class W)
- PIGX (phosphatidylinositol glycan anchor biosynthesis class X)
- PIGY (phosphatidylinositol glycan anchor biosynthesis class Y)
- PIGZ (phosphatidylinositol glycan anchor biosynthesis class Z (Gwada blood group))
- PIK3C3 (phosphatidylinositol 3-kinase catalytic subunit type 3)
- PIK3CA (phosphatidylinositol-4,5-bisphosphate 3-kinase catalytic subunit alpha)
- PIK3CB (phosphatidylinositol-4,5-bisphosphate 3-kinase catalytic subunit beta)
- PIK3CD (phosphatidylinositol-4,5-bisphosphate 3-kinase catalytic subunit delta)
- PIK3CG (phosphatidylinositol-4,5-bisphosphate 3-kinase catalytic subunit gamma)
- PIP4P1 (phosphatidylinositol-4,5-bisphosphate 4-phosphatase 1)
- PIP4P2 (phosphatidylinositol-4,5-bisphosphate 4-phosphatase 2)
- PISD (phosphatidylserine decarboxylase)
- PITPNA (phosphatidylinositol transfer protein alpha)
- PITPNB (phosphatidylinositol transfer protein beta)
- PITPNC1 (phosphatidylinositol transfer protein cytoplasmic 1)
- PITPNM1 (phosphatidylinositol transfer protein membrane associated 1)
- PITPNM2 (phosphatidylinositol transfer protein membrane associated 2)
- PITPNM3 (PITPNM family member 3)
- PLA1A (phospholipase A1 member A)
- PLCB1 (phospholipase C beta 1)
- PLCB2 (phospholipase C beta 2)
- PLCB3 (phospholipase C beta 3)
- PLCB4 (phospholipase C beta 4)
- PLCD1 (phospholipase C delta 1)
- PLCD3 (phospholipase C delta 3)
- PLCD4 (phospholipase C delta 4)
- PLCE1 (phospholipase C epsilon 1)
- PLCG1 (phospholipase C gamma 1)
- PLCG2 (phospholipase C gamma 2)
- PLCH1 (phospholipase C eta 1)
- PLCH2 (phospholipase C eta 2)
- PLCXD1 (phosphatidylinositol specific phospholipase C X domain containing 1)
- PLCXD2 (phosphatidylinositol specific phospholipase C X domain containing 2)
- PLCXD3 (phosphatidylinositol specific phospholipase C X domain containing 3)
- PLCZ1 (phospholipase C zeta 1)
- PLEKHA8 (pleckstrin homology domain containing A8)
- PLSCR1 (phospholipid scramblase 1)
- PLSCR2 (phospholipid scramblase 2)
- PLSCR3 (phospholipid scramblase 3)
- PLSCR4 (phospholipid scramblase 4)
- PLSCR5 (phospholipid scramblase family member 5)
- PLTP (phospholipid transfer protein)
- PREX1 (phosphatidylinositol-3,4,5-trisphosphate dependent Rac exchange factor 1)
- PTDSS1 (phosphatidylserine synthase 1)
- PTDSS2 (phosphatidylserine synthase 2)
- PTEN (phosphatase and tensin homolog)
- TPTE2 (transmembrane phosphoinositide 3-phosphatase and tensin homolog 2)

Gene list: PIP(18:1(9Z)/16:1(9Z))
Link: http://www.hmdb.ca/metabolites/HMDB09971
